# BAG6

Organism: Homo sapiens
Source: miEAA, NPInter mature

microRNAs (13):
hsa-miR-1226-3p, hsa-miR-140-3p, hsa-miR-154-3p, hsa-miR-193b-3p, hsa-miR-331-3p, hsa-miR-376a-3p, hsa-miR-376b-3p, hsa-miR-378a-5p, hsa-miR-423-5p, hsa-miR-487a-3p, hsa-miR-615-3p, hsa-miR-744-3p, hsa-miR-760
